# PMC6980728 F3

Organism: Homo sapiens
Source: Enrichr library PFOCR Pathways 2023
Set type: genes read from a pathway figure of a published paper
Resource: https://pfocr.wikipathways.org/

Genes (10):
NNMT NRK MAK NAMPT SARM1 NMNAT2 NMNAT3 CD38 NMNAT1 NAPRT

Study: PMC6980728
